dipeptidyl-peptidase activity
Xenopus laevis, Gene Ontology annotations

Catalysis of the hydrolysis of N-terminal dipeptides from a polypeptide chain.

Identifier: GO:0008239
Parent terms: is a exopeptidase activity
Aspect: molecular function
Evidence codes: IEA electronic annotation

Genes annotated directly: enables, IEA (9):
dpp4.L, dpp9.L, dpp3.S, ctsc.S, dpp3.L, ctsc.L, dpp4.S, dpp8.L, dpp8.S
